Disease: Attention Deficit-Hyperactivity Disorder 7
Species: Rattus norvegicus
Database: Rat Genome Database disease ontology annotations
Identifier: DOID:9002656
Synonyms: ADHD7
Parent terms: is a attention deficit hyperactivity disorder
Evidence codes: ISO sequence orthology

Genes annotated directly (1):
- Tph2 (tryptophan hydroxylase 2): ISO from ClinVar PMID:25741868 | susceptibility, ISO from OMIM
